Transcription factor: ZBTB11 (zinc finger and BTB domain containing 11)
Species: Homo sapiens
Database: ChEA3 tissue library, lung
Content: genes co-expressed with the factor in samples of this tissue

Co-expressed genes (300):
SPICE1, ATR, NUP98, LTN1, RLF, ERCC6L2, RIF1, BTAF1, THOC2, RANBP2, ZNF800, RAPGEF6, CAPN7, SLC4A7, BDP1, SP3, ZNF451, MARCHF7, CHD1, LARP4, EDRF1, VCPIP1, CCNT2, AHCTF1, CEP350,
ZNF460, NUFIP2, USP37, ZBTB24, CENPC, DCAF1, ZNF280C, OTULIN, TCERG1, FNBP4, PRPF40A, ZZZ3, REV1, RASA2, FOXN2, TRAPPC10, RLIM, FOXJ3, RNF111, TUT7, PAXBP1, MYSM1, NUP88, HNRNPLL, BCLAF1,
ATG16L1, HELZ, TUT4, INTS8, TTC13, WAPL, SMCHD1, ZNF644, TASOR2, KDM5A, RNF169, UHRF2, PPP4R3A, SFMBT1, WRN, RBM15, HELLS, CEP128, U2SURP, ZNF398, EML4, SOCS4, MKLN1, THADA, TRAPPC8,
MSH3, ZNF654, ATF7IP, TGS1, NAA25, ZNF852, INVS, CEP97, PHIP, PPP6R3, STAG1, PUS7, ZNF407, C2orf69, ZNF699, PHF3, FBXO34, RTTN, SF3B1, PPP2R5E, GLMN, WASHC4, TTC21B, POLR1B, EMSY,
ZNF207, RNGTT, PMS1, ATF2, TAF2, ANKHD1, SETD2, COG5, ASXL2, CARNMT1, PRPF39, YOD1, DIP2B, RALGAPB, ITSN2, MSL2, GCFC2, ARID4B, PLCXD2, FANCM, LATS1, KLHL11, XPO4, SMC5, PRP4K,
ATP11B, ZNF678, ATAD2B, ZUP1, SMG1P3, MYBL1, SMG1P2, TRIM37, LSG1, RICTOR, GPBP1, ZNF782, CNTRL, AGTPBP1, PTCD3, ZBTB33, CEP295, DDX20, TXLNG, IQCB1, ANAPC1, WDR47, SP4, NUP58, ZNF236,
MORC3, SCAF8, ALMS1, TOPORS, ZCCHC7, HEATR1, CCDC66, DBF4, TAF5, ERCC6, SRPK1, WDR33, TMEM131L, BBX, SLC16A1, MPHOSPH9, INPP4A, PTPN4, PRKAA1, MAP4K3, UBA6, SMC6, ARK2N, ZNF292, R3HCC1L,
FBXW7, PPP4R3B, ICE1, PUM1, ZNF510, BIRC6, POLA1, SYNRG, KIF20B, CCNT1, NUP133, PKN2, MAP3K4, PTBP3, TEX10, TPR, ZFX, NCOR1, YTHDC2, ZNF594, UPF2, ZNF767P, SETX, NEDD1, LNPEP,
POLQ, UBXN7, KLHL28, FAM169A, KDM4C, ZMYM1, TRA2B, SRBD1, USP15, CEP85, CIP2A, DIS3, CEP290, AFTPH, EZH2, XRN1, INTS13, TAF4B, KDM6A, LCOR, BLTP3B, ZFR, CEP192, PPP4R2, LMBR1,
AMD1, BRAF, CCDC186, SCYL2, JMJD1C, ACAP2, UBE3A, ZNF107, ARAP2, CCDC117, POMK, CDC73, PAPOLG, TIPARP, LRPPRC, CHORDC1, STK4, SON, SRSF10, MYNN, RC3H2, NCOA2, CGAS, EXOC2, ZNF335,
MIS18BP1, GOLGB1, SLC25A36, LRRC40, POLR1E, FUBP1, RELCH, NUP153, SRRM1, GFM1, NUP205, NOP2, MTF2, CEBPZ, RBM39, RP11-22B23.1, FRYL, DDX10, ZNF417, WDR3, NIPBL, BORCS5, MSH6, RAB3GAP2, MON2,
USP24, UBR2, RBM12, POT1, UTP20, EXOC4, NAA15, UHMK1, ZNF281, CNOT1, CSNK1G3, ZBED6, CBX5P1, DHX36, USP45, SLC38A1, SART3, CCSER2, MASTL, SBNO1, FANCB, PCNX1, FNIP1, MAP3K2, MDN1
